Organism: Homo sapiens
Source: ChEA3 tissue library, skin
Content: genes co-expressed with the factor in samples of this tissue

Co-expressed genes (300):
ATCAY, ZNF724, RIMKLA, ZNF90, DRAXIN, ZNF850, NANOG, CHST6, FUT9, TEX15, JAKMIP2, PCYT1B, WNK3, TMEM170A, GNG4, ZNF619, SYP, TLCD3B, IZUMO2, GPR63, PTCHD1, ZNF674, SYNE4, ZNF101, B3GALT1,
ZNF813, SPMIP5, ZNF620, ZFR2, CHRNA5, ASB18, ZNF714, GEMIN6, ZNF626, RP11-586D19.1, VASH2, ATP1A4, ZFP42, ADGRD2, KLHL7, DIRAS2, KLF2P4, FLVCR1, PCDH11X, NR5A2, MRPS17P1, ZNF876P, ZNF765, PLAAT3, COL9A1,
PSPN, CNTNAP2, RP11-624J6.2, CHEK2, RP5-1198O20.5, AP3B2, MORN3, NLRP12, ZNF525, KCNJ11, KIN, HMGB1P8, TMEM145, ZNF826P, SLC25A21, MOBP, LARP7, RP11-44F14.1, TCF23, YBX1P8, PIPOX, ZNF253, SCIMP, FUT1, IZUMO1,
ZNF738, ZNF383, RASL10B, ZNF169, ABCC6, VSIG1, SCAI, FRRS1L, ZNF708, GABRB3, TERF1, RP11-339B9.1, ZNF283, CMB9-22P13.1, HAMP, ZSCAN2, POLR1G, ZNF483, CTD-2521M24.4, AC005176.2, PKIB, RIMS2, MDS2, TUNAR, IGSF1,
ARHGAP8, ZBTB3, CEACAM22P, PRDM14, PRR27, NUGGC, ZNF713, CD200, RP11-124D2.7, PDCD6IPP2, RP11-365F18.6, NLN, ZNF486, IGHVII-20-3, ACOXL, ZNF556, NIM1K, PTGES3L, MTA3, LINC03042, TBC1D30, ST18, FFAR4, ABHD1, RP11-270M14.1,
SLC26A8, CTC-352P4.1, ACBD7, CALN1, TMEM213, KRABD5, TMEM221, ZNF829, YWHAQP5, SLC19A3, FRG2KP, TMEM266, APELA, RP11-169L17.3, ZBTB8B, LINC02210, ZNF793, AC110926.4, UPB1, ZNF554, CECR2, CA5A, ARID3B, NMNAT1, WBP2NL,
FAM124A, RPL39L, MEFV, RIT2, NMUR1, ZNF844, C5AR1, PAK1, RP11-15G8.1, GRM6, CTRC, RP5-1155K23.4, DNA2, DNAJC5B, LPO, USP44, FTLP6, SALL4, GVQW1, SINHCAF, THAP6, RP11-346I3.2, FAM9C, VENTXP4, BEND2,
LIN28A, AGXT, CYP2B6, AC156455.2, JADE1, CCNB3P1, TMEM120B, RINL, RP11-310N16.1, SAG, F2RL3, RP11-1016B18.1, KNOP1, AL353898.1, PRR19, ZNF544, HSCB, DGKB, CYP1A2, AC105339.1, ZNF766, TESMIN, RGR, C2orf92, PABIR3,
DPPA2, CTC-281F24.3, FAM161A, PPP5D1P, ZNF347, ZNF320, SLC4A1AP, MTCO1P25, MORF4, ZNF396, L1TD1, LRRC37A5P, SPIB, TMEM108, AP006285.1, AP006285.2, ZNF114, OR51E2, ITGA2B, BNIP3P9, WDR17, GMEB1, METTL2A, RP13-13A3.1, NR6A1,
IRGM, AC111200.2, AC018442.1, SULT2A1, NWD1, TMEM105, AC009967.3, CCDC198, ZNF329, MRLN, TTLL10, TAF8, SIRT5, AASS, ASS1P12, RP11-111M22.2, RP11-266I3.1, AC090154.1, TBX6, RP1-217P22.2, NPFFR1, ELAVL2, ZNF382, GULP1, SMIM31,
MTFMT, PIF1, TAFA4, TPTE2P2, DACT3, MATK, MAST1, CTC-539A10.7, RP11-307A17.2, TMEM68, ADGRG2, SEMA6B, RASGRP3, TRIM71, UGT2B4, FHIT, LILRA6, CTCFL, WDR97, BNIP3P28, GFI1B, SLC36A2, SEC14L4, AC131263.1, SLC2A14,
CHRNA7, SNRPN, RPS20P22, ELOCP33, CRIPTO3, RBISP2, ZNF8, LIN28B, SEPTIN14, STMND1, RP11-2I17.1, IL12RB1, TSLIG1, SLC5A5, AC016712.1, ZNF660, CRIPTO, EXD1, WNT9B, MTMR9, TSLIG3C, LRRC37A9P, CCDC62, ZNF567, ZIM3

Transcription factor: ZNF616 (zinc finger protein 616)
